Organism: Homo sapiens
Source: Harmonizome dataset Pathway Commons Protein-Protein Interactions
Set type: interacting protein
Association: protein-protein associations from low-throughput or high-throughput protein-protein interaction data
Measurement: association by data aggregation

Genes (836):
TBKBP1, VCP, KRT80, PSMA6, ITGB2, BCAP31, PRICKLE1, ABL1, AASS, PRKN, PRR15, UBA52, AURKB, RPS5, HACD3, C1orf35, EHHADH, DDX52, RPS29, TNIK, SLC25A11, LARP4B, RNH1, PSMB1, SPACA9,
CCT5, TMED9, ENO1, PRMT1, HNRNPH1, CKAP4, P4HA1, PRDX1, PPP6C, U2SURP, SMC4, DDOST, CAMK2G, HASPIN, DNAJB6, RPL13A, YWHAE, SRPRB, BUB1B, RPL10, CCT8, LAMB2, STK4, ATXN3, OAZ1,
DENND6B, LONP1, CCN1, DUX3, FLII, RPLP0, SARS1, HSPA8, YY1, RANGAP1, HNRNPM, DNAJC13, PPP1CA, SMURF2, SERTAD1, ULK3, COPB2, GCN1, MAPKAPK3, RPL11, KRT15, PKM, PRKCSH, PRKAG1, DNAJC8,
ANKIB1, ALB, SLIT2, SYNCRIP, NOP16, PRKAA1, MAP2, TAF1, GLI3, PSMB5, AXIN1, MAD2L1, NQO2, ILF3, ANXA1, SEM1, KPNB1, MAPK8, PSMC3, DLD, EGFR, ARF4, RPS25, FBXW7, CCNE2,
MYO9A, LGALS3BP, GTF3C3, AMER1, HMGB2, IPO4, DNAJA2, HNRNPL, ATP2A2, PPP2R5A, NUP153, DSG1, ANAPC5, PIM1, ALDH1B1, COPS7A, PIN4, SIAH2, TRIM28, ABCB7, GCDH, PABPC1, FBXO6, S100P, SRP9,
GNB5, NDUFA8, DSP, BCR, GOLGB1, HNRNPA0, IDH3B, SF3B2, POLD1, RPS8, SUMO2, LARP1, KRT10, TOP2A, GTF3C2, ASS1, UPF1, RACK1, RPN1, PCNT, NOC2L, CKM, RPS21, NUMA1, C1QBP,
ANAPC15, CCNA2, JUP, CKMT2, COPS2, ILF2, FLOT1, HELLS, FBXO22, SNRPD2, CTTN, C8orf33, ELOF1, TUBA4A, PRPS2, EIF4ENIF1, FASN, AAK1, HDAC1, NAP1L1, MMS19, ALDOA, PSMC1, RPS2, XPO1,
ATP5F1C, INO80B, FZR1, IKBKE, MCRS1, PHB1, CAPRIN1, RPS24, CCNG1, HNRNPF, IPO9, RPS18, ECT2, HYCC2, AP2M1, RARS1, CAT, RGPD6, COPG1, CCNE1, POLR2A, RFC2, RPS9, ANAPC7, IDH3G,
TFG, SIK2, GEMIN4, PAX3, RUVBL2, ANAPC11, SRP14, TGM2, EPB41L4A, PCBP1, TERF1, MVP, KDM4D, RPL15, NCBP3, RPL39L, EIF3L, ASAH1, PSMA5, HRAS, TNPO1, PRKACA, ELOC, LMNA, SRSF9,
RPS16, TPD52L2, TUBB1, XPC, MB, EIF3A, RPL18, RPL35A, TUBB4B, CDC27, PSMD12, PSMD13, NFKB1, FANCD2, TP53, CEPT1, HADHB, TGM3, PTPN14, RPS7, PSMD7, PSMD14, MYBBP1A, TNKS2, ZNF121,
EFTUD2, CCNB1, SPRTN, KRT77, PRKCD, KRT5, CCT7, UBR2, NEDD8, IGF2BP1, TMEM252, GRWD1, SLC25A12, SRP19, RPL4, IGF2BP3, HSP90AB1, COPA, NDUFS3, NUP133, TRMT1L, MSH6, RPL24, POLR1C, PRPF6,
TNK2, GAK, HNRNPU, DARS1, CAD, IQGAP2, YBX1, DLAT, ETFA, INSIG2, CDC26, MAPKAPK5, CYREN, POLB, RPL7, NEK9, SNRNP200, CCNA1, XRCC5, DIO2, RPL12, CAVIN1, MSH2, TCF3, TRIM44,
RPS6KA4, AZI2, DEXI, RFC5, GTF3C1, ALYREF, SRPK1, DHX9, ITGA2, PTPN2, MLEC, DHX15, RPS6KA1, RUVBL1, PRKAG2, RPS19, MARK2, PLK1, YWHAQ, HNRNPK, OAZ3, MAP3K11, ACTN4, FOS, MDC1,
HRNR, NDUFS2, HNRNPC, SREBF2, PPL, UBD, TMA7, TUBG1, RPL10A, KRT8, UBE2C, SERBP1, PSMC5, CUL3, RBCK1, UBQLN2, CDK3, REL, EP400, PKN2, CRYAB, GOT2, H4C6, TMPO, GTF2I,
SCHIP1, INO80D, AMMECR1L, CALR, RPL30, TUBA1C, UBE2E1, SRSF5, FBL, HLA-B, RPN2, RNGTT, PSMA4, PSMC4, UBE2S, UBB, GSK3A, MELK, SLC25A1, SPR, MARS1, UBE3A, ADRM1, CCT4, HSPA9,
FUS, HDAC2, LYZ, AP2B1, AKAP8L, SFPQ, SF3B3, SPANXN4, GLIPR2, CUL1, ECPAS, SSR4, RBBP7, NR4A1, PPP2R5C, YBEY, IPO7, NOP2, PABPC4, TPR, INTS3, EPN1, MARK4, XRCC6, AKAP8,
PRKAB1, SF3B4, AURKA, DYNC1LI1, ACOT8, PSMA1, SF3B1, NOPCHAP1, TUBA1B, DYNLL1, RNF146, CCNB3, MAPKAP1, XPOT, EIF3E, HSPD1, ARFGEF2, RPL14, PLOD3, IARS1, SPC24, KRT19, HMGN3, ELSPBP1, WDR77,
KPNA2, PSMD8, RPS23, PTK2B, BTRC, CDK2, MDN1, LARS1, PRPF19, PPP2R1B, RPL27A, MAX, XPO5, EIF4G1, EEF1D, ALDH3A2, PPT1, CAMKK2, PSMD2, RPS27A, NUMB, PPIA, HDAC6, KLHL12, FLG2,
PSMD6, HACL2, INO80, CSNK1A1, KARS1, PSMB6, BUB3, HNF4A, RPL17, NDUFS1, AP2A1, KRT13, HIGD1A, DRAP1, ATP5F1B, NFRKB, GSN, RPS3, KRT17, GSK3B, TUBGCP2, PRKAA2, MAP1LC3A, TNKS, CALCOCO2,
IPPK, EIF4A1, ZNF239, PSMC6, EIF3C, ANAPC2, IFRD2, TRIM63, HSPA4, GEMIN5, PSMB3, ATP5MF, SKP2, DDB1, SNRPD3, UCHL5, RRBP1, DDX21, RPS27, MAPK14, SOD1, PDAP1, IRAK1, CUL2, OAZ2,
KRT1, PELO, UBQLN4, PSMA7, UBE3C, SUPT16H, HSPA1B, KLF3, EIF1AY, MDH2, RPL23, EIF3G, MDM2, KRT6B, CSNK2A1, RANBP2, NUB1, RAD51AP1, TCP1, PSME3, APC, KANSL2, HSPA2, MRE11, POLR2B,
CLTC, PPP2CB, HNRNPR, TMED10, GCC1, AQP4, ARG1, RPS10, DNAJA3, USP37, RAN, POLE, PKN1, DSC1, NAT10, DCD, PPP2R5D, RPL6, MYC, RPL18A, RPL7A, CDC16, SKP1, MYO5C, MRPS22,
RPL5, NONO, PPP2R5E, NEDD4L, TANK, PRKCA, PRPF8, ANAPC4, DYNC1LI2, S100A9, ID1, MOGS, SPTLC1, PSMC2, NUAK1, EIF3B, RPS6KA3, EZR, SMC2, NUBP2, RELA, RPSA, PRKAB2, TP53BP1, CCDC28A,
DCTN2, VRK1, PPP2R5B, SF3A1, THBS1, HSPB1, CCT6A, MYH9, RNF11, APP, PPP2R1A, CAMK1D, CUL5, CALU, PIGK, HADHA, EEF2, RPS15A, ELOB, INO80E, SIK3, SQSTM1, QARS, GANAB, NDUFA5,
FBXO25, AIMP2, S100A8, CHMP2A, RPS26, HMGB1, EXOSC10, RBX1, RPS6KA6, CCT3, ACO2, WDR5, BMP2K, RPL27, HNRNPA3, SART3, PDPK1, ANP32A, KRT16, EEF1G, EPPK1, RPS11, MYO9B, ASXL1, HTT,
SYK, HSPA5, RPL19, CNOT8, ELAVL1, HNRNPD, KRT78, ARHGEF2, DYNC1H1, STK10, FLNB, ACTR8, CCT2, NOS2, MYOD1, CLIP4, DIMT1, PCLO, TXNL1, TTC27, EBAG9, PAAF1, ANXA2, MARK3, SPRR4,
IQGAP3, HSP90B1, HUWE1, ACACA, IGF2BP2, IDS, GTF3C4, SMARCC1, EIF3H, IRS4, KRT18, RPS20, PSMD3, UBQLN1, ERCC3, PSMA2, PTGES2, INO80C, H2BC13, SQOR, RPS13, STK3, RPP30, OAT, RPL22,
IQGAP1, ITCH, RPA1, RAD23A, AHNAK, FBXW8, RPL37A, STAU1, SGPL1, FER, RFC3, PPARG, FGF12, NOP56, EIF3D, ABCD3, EPRS1, CHTF18, DDR1, COPG2, TUBB, STRAP, CDC20, GYS1, MYL6,
CSE1L, ALDH18A1, NEDD4, KRT2, TFPT, PSMB2, EPS15, TTLL7, DDX55, FKBP8, COPB1, CKS1B, OTUD6B, RPL31, SEC61A1, SLAIN2, USP14, FLNA, CHD4, HSPH1, TRAF6, PSMB4, PSMD5, CDC23, XRN1,
NSUN2, PPP2R3B, DLST, UBE2D1, NOL7, PDIA4, HSD17B4, RPL3, SUB1, AIMP1, VCY, IDH3A, KRT4, DYNC1I2, MCM7, MSH3, GNL3, ANAPC10, RPS12, POLR1A, RPS14, ATP5F1A, GPRC5A, KRT14, KPNA4,
TBC1D22B, RPL13, ZNF281, RPS6, UBAC1, RPL8, UBC, KRT9, YWHAZ, TBK1, RAF1, SPTBN1, RPS28, DDX5, SHOC2, KTN1, RPL29, TNK1, ATP1A1, PUF60, MRPS34, EIF3I, HNRNPA2B1, ACTL6A, RASSF8,
TMED2, LRPPRC, YWHAG, LIMA1, RPS4X, NPM1, NUCLEOLIN, YWHAB, RAD23B, GJA1, DDX3X, MSL3, EWSR1, ACTR5, GARIN6, SUCLG1, KRT7, SUFU, GAPDH, PPP2CA, FAM120A, TRRAP, DPM1, COPE, CDK1,
CHLSN, KRT6A, DDX1, ELP1, SMARCA5, STUB1, TOP1, PSMD10, RABEPK, RPLP1, DCLRE1B, HNRNPA1, CSNK2A2, RPL23A, PLEC, DDX20, ACOX1, HECW1, HSP90AA1, PSMD1, SPTAN1, PSMB7, SLC25A13, PSME4, PSMA3,
SURF4, MAP1B, RPS3A, MYH7, IPO13, PRKDC, ARL1, PSMD11, CAMK2D, ANAPC1, DYNC1I1

Set: PSMD4
proteasome (prosome, macropain) 26S subunit, non-ATPase, 4. The 26S proteasome is a multicatalytic proteinase complex with a highly ordered structure composed of 2 complexes, a 20S core and a 19S regulator. The 20S core is composed of 4 rings of 28 non-identical subunits; 2 rings are composed of 7 alpha subunits and 2 rings are composed of 7 beta subunits. The 19S regulator is composed of a base, which contains 6 ATPase subunits and 2 non-ATPase subunits, and a lid, which contains up to 10 non-ATPase subunits. Proteasomes are distributed throughout eukaryotic cells at a high concentration and cleave peptides in an ATP/ubiquitin-dependent process in a non-lysosomal pathway. An essential function of a modified proteasome, the immunoproteasome, is the processing of class I MHC peptides. This gene encodes one of the non-ATPase subunits of the 19S regulator lid. Pseudogenes have been identified on chromosomes 10 and 21. [provided by RefSeq, Jul 2008] (NCBI Entrez Gene Database, 5710)
Link: http://www.ncbi.nlm.nih.gov/gene/5710
